Gene list: PMC2812788__F1
Species: Homo sapiens
Database: Harmonizome dataset PFOCR Pathway Figure Associations 2024
Description: HDL, ABCA1 and ABCG1 transporters in cholesterol efflux and immune responses (Pathway Figure Optical Character Recognition, )
Study: PMC2812788
Link: https://pfocr.wikipathways.org/figures/PMC2812788__F1.html
Set type: pathway
Association: protein-pathway associations extracted from figures in published literature
Measurement: association by literature curation

Genes (7):
- CD14 (CD14 molecule)
- ABCA1 (ATP binding cassette subfamily A member 1)
- ABCG1 (ATP binding cassette subfamily G member 1)
- TLR4 (toll like receptor 4)
- MYD88 (MYD88 innate immune signal transduction adaptor)
- LCAT (lecithin-cholesterol acyltransferase)
- IL1B (interleukin 1 beta)
